Organism: Homo sapiens
Source: Enrichr library TISSUES Experimental 2025
Set type: genes or proteins expressed in a tissue or cell type
Resource: https://tissues.jensenlab.org/Search

Genes (994):
PDE7A, SELL, H2AZ2, CCDC89, UBR5, GCNT4, SERPINB8, CHRND, EEF1AKMT3, SNU13, SEC11A, CDHR4, PPP1R3A, CLEC14A, RAN, SRP9, ENO4, PDLIM3, RPL37A, VWC2L, SCGB1D2, TNNC2, NSG1, PQBP1, MAGEB5,
LILRA5, UQCRFS1, DACT2, UQCR10, VXN, ADSS1, PPP1R3G, NCF4, SLC38A5, KLHL41, ACTR3C, MYH2, DTL, SYT5, KCNN2, PCDHB5, KCNJ6, FGFBP2, AXDND1, CBLL1, TGM5, H3-3B, HMX2, EEF2, LGR6,
POPDC2, NKPD1, CABP5, ANKRD13D, RAB4B, ARL4C, RPL10A, DLGAP2, USP21, KRT36, CCL3, RBM38, HYAL4, PRDM14, GPR65, FAM186B, MAP4K4, RC3H2, PCLAF, MAB21L3, SYT6, PTPRJ, NHSL3, RSPH14, DCAF15,
HSPA8, AHSP, SLC4A1, KDM3A, PHACTR3, CATSPERB, FKBP1C, RAB2A, TAS2R42, C1QTNF2, IL1RN, ENHO, P2RY8, STPG3, CCDC183, H2AC1, CTNNAL1, TLR9, TMEM71, MB, LCE3E, DGAT1, FAM171A2, LRRFIP2, TRAP1,
TMC2, RPS27, ZFP91, GAL3ST4, THBS4, ERP29, RPL35A, SPATA9, UACA, CENPN, TPH2, DIRAS2, SSPN, PTCH2, SPINT2, AMTN, PET100, PLCB2, HNRNPA2B1, PLA2G3, DEPDC4, P4HB, NNT, RAX2, NTNG2,
TMEM151A, APOBEC2, THSD7B, RTP2, CPXCR1, CD177, TRIR, HSPA1B, KNDC1, PPP1R10, WDR83OS, IRAK1BP1, TSACC, PARD6B, PEBP4, CENPC, PRDX2, GRK7, NDUFB8, SIM2, TMEM170A, GLYATL3, WFDC10A, ABI3BP, OR56B4,
NUFIP2, GZMH, SOX18, COX7A1, GRIN2D, SNURF, APOD, CXXC4, CAVIN4, ZNF121, COXFA4, SV2B, HTR1D, VPREB3, CLEC12A, LRRTM1, SOX3, MTPN, PSTPIP1, LRRC19, PPP1R36, DYNLL2, GABRG3, RPS18, PCDHB12,
COL2A1, TMEM179B, PLCH2, TBC1D15, HMOX1, PARVB, MAMSTR, PLVAP, HSPB3, WNT3A, TMEM200A, RPS14, RPL22L1, GLI2, HBD, SPATA17, SLC51B, NHERF4, MYOT, KXD1, HMGB1, AMOT, CASP5, RPS7, NFE2,
ZGRF1, GOT1L1, PPEF1, NACA, PITX1, ANKS1B, TRIM54, HHAT, RPS25, CLDN9, ABCF3, MRPL43, SSTR3, KASH5, OSBPL6, TMEM108, FMO1, NMUR2, C1QTNF9B, ANKRD2, SLC37A2, VGLL2, TBX2, CALHM3, RNF113B,
TMEM256, RNF151, UTP11, IL1B, NDC80, CA13, H3-4, SSMEM1, HSH2D, CSRNP3, LCE5A, PADI3, TRPC1, HCLS1, TTC39C, SYPL2, CATIP, USF2, UBALD2, MYF5, HOXD9, SLC39A5, SMN2, XKRX, SPDYE1,
PROX2, KLHDC9, HTR3E, KDM1A, TEAD4, RPLP1, KLK10, PEAK3, CPSF4L, MRPL58, TMA7, CDT1, CFAP157, SPARCL1, CCDC175, STMN1, ARHGDIB, RPL31, USP1, POLR2L, CDON, PNRC2, CT83, NRROS, BLCAP,
ALDH2, GPRC5B, COMMD7, MRPL4, SLC6A17, LRRC72, SMCO2, CXCL1, SLC6A14, S100A1, PNLIPRP3, RNF113A, WNT7B, PCGF2, FAM168B, COLQ, PRKAA2, MFAP5, RPS19, ADAD1, PCDHB8, GRIK3, GPS2, CLEC4D, SAXO5,
RBMX, SUSD3, NPS, SLC10A2, OSCAR, SOWAHB, MYBPC1, DRC11, LAMTOR2, DOK4, NAALAD2, APCDD1L, ATP6V1G2, FSIP2, CNTN2, FXYD7, OR6F1, KCNA10, MAP3K19, ACAN, ACTL6A, STAC2, H2AC21, DNAI7, BEST1,
RAET1E, MYH7, CAP1, TM4SF5, CBR3, RPS6KA6, SP7, PRR15L, FERMT3, RBFOX1, PAGE3, CHTF18, CKM, ERMAP, ABCF1, ST6GALNAC6, FOXC2, RNF11, RNASEK, PARG, GLT6D1, MCEMP1, PPBP, FABP1, STRC,
PFN1, FYTTD1, TVP23A, ADGRG3, IGFL2, TBC1D7, LAMP5, MGAT4C, MTCL1, SCN1A, TOMM7, OTOP1, DLX3, CACNA1C, RBM24, NMBR, NUP214, NOXO1, CORO1A, CD63, PPP1R1A, GPR88, EYA2, FANCA, LIMD2,
OR13D1, COX5B, TMC7, NUP160, GPC6, TMEM121B, TNNT1, CAPNS1, SYCE1, OR4K15, GLYR1, GLRX5, RPL37, NKG7, DNM2, MEIOB, TMEM178A, CCR6, IGSF9B, SLC27A6, PTGER2, HIGD2A, RTN3, TSC22D3, ORC6,
TNFSF14, RPSA, LMOD1, PCDHB6, ANXA5, MLXIP, ADTRP, LILRB2, GPR141, RAP1GAP2, FTL, GPR21, TFF3, EPOR, NHLH1, TBC1D10C, MKRN1, IDH2, HSPB7, P2RX1, LCE3D, ZNF837, PRTN3, ULBP2, THAP12,
RPS24, PTPN22, DEFB121, CIMIP2C, BNIPL, CLDN6, OR7C1, KRT86, MCF2L2, HBA2, CSNK1A1L, MON1B, FLNC, NUDC, H3C13, RPL27, DUSP2, PIEZO1, TERB2, MFSD6L, CCKBR, VSX2, EIF2S3B, ABRA, KIF25,
MEIG1, BPIFB6, SDR42E2, EDARADD, RPL3, ACBD3, SLC36A3, NEB, RPN2, ADAMDEC1, DDX23, TRDN, BGLAP, FASTKD5, B3GNT6, NDUFB10, C2CD4B, TYRP1, TCEA3, NPM1, RAMP2, PURG, CNTD1, MT2A, RHEX,
ENTPD8, DOK3, TMEM167B, ARHGDIG, RCOR3, FTMT, KRT37, HLA-G, SLC4A9, MTMR10, GARIN6, COL6A6, MGST3, ARHGAP15, ODAD1, PLPPR5, SRRM2, INSRR, HTR1A, NLRP7, KIAA1549, NDUFA8, ZNF474, GGACT, LYPLA2,
TMSB10, COLEC10, METTL27, GCC2, NFKBID, MYH1, ACCSL, GPR139, SMOC2, TRIM71, KIF21B, TREM1, TOR2A, LOC102724560, CCDC160, RHBDF2, NEUROG2, TCERG1, BUB1B, CDIPT, EPS15L1, TRABD, FAM227A, ECHS1, IDI1,
LDHA, FAM186A, SLC29A4, SOX1, KCNQ3, OR2D3, SLITRK5, GPR31, TRIM63, TMEM177, UCP2, HSD17B8, MYO1A, MYH6, CCDC159, DEFA1, SACK1E, TMEM61, RETN, FAM53A, RORC, DLGAP5, RAD51C, SLN, CNOT11,
FRAS1, HNRNPH2, GPAA1, EDN2, LRFN2, RAD9B, CMYA5, KMT2C, IRF2BP2, APBA1, SRP14, SNRPN, SIGLECL1, NLRP14, EIF1B, INTS6L, ABCG4, COX7B, BHLHE41, LRIT3, ANAPC16, MPC2, CHRM1, B4GALT5, KLHL25,
MAJIN, FAM216B, TXLNB, KIAA0319, STAC, RPL18A, CES5A, DMRT3, TMSB4X, ETV7, TLR1, ATP5PF, COX6A2, EIF3G, FAXC, IRF5, NR4A1, CCNK, XKR6, RPL36AL, ARPC3, PLSCR5, RPL36A, RPL28, MYO18B,
TEAD1, H4C7, IFNE, FANCG, BIRC7, ZSCAN23, HELZ2, FAM133A, INCA1, ABCA7, COL20A1, NMNAT2, IGFN1, FSD2, UCN, MYH15, RESP18, PCSK2, SIX1, FBXO27, TOMM20L, HLA-DRA, TREM2, TBX1, FFAR4,
DES, TEAD2, ZNF66, RPS9, H2AC7, FANCI, ADPRHL1, ADGRG6, OVCH1, HNF4G, BDNF, TTC22, SFI1, SYNM, AMOTL1, TBC1D23, SYNJ2BP, FERMT2, AQP9, ADAM7, PRSS53, TRIM46, TRPM6, USP29, IL1RAPL1,
PIK3CG, MLKL, CCDC27, TTLL6, SLCO1B1, SEMA5A, MEAK7, STX11, CACNA2D1, MANF, MORF4L2, FAM124A, RPS4X, GABARAP, EXTL1, KLK6, RTL4, TMBIM1, SLC17A9, CCDC172, MAFA, RFPL4AL1, BAAT, PF4, PPP1R9B,
STEAP1, PLK5, CA1, DCTN1, EPB42, NDUFS2, RPS6KA1, CIMAP1C, TLCD2, PLEKHD1, KIF23, EFCAB3, MKX, FABP12, LRRC73, CTSW, SLC26A1, PABPC1L, TAS1R1, PSKH2, ROBO2, SMTNL1, RSPH10B, TDO2, ATP6V0C,
SYNPO2, GNA15, KLHL40, PCNX1, GUCA1B, CAV1, CANX, GLRA3, TENM2, ILF2, CSRP3, NT5DC4, LRRC74B, TLX3, RPL35, NUDT10, TACR3, CIMIP4, DUOXA1, PAOX, ALLC, OR10K2, NDUFC1, KANK4, FCGR1A,
GLT8D2, NDUFA3, SLC52A1, ECRG4, ANO3, CALHM6, LEAP2, GARIN4, CALM2, STRA8, RPL9, HLA-E, ZNF280B, FSTL4, TDRP, EMC4, CLIC1, CD36, TPRA1, PLAAT5, GVQW3, VIM, SYNDIG1, ATP2A2, FRMPD2,
RNASE11, PNRC1, CCDC184, BSX, TMEM14B, MC4R, PCSK1N, ESPNL, CHIT1, PJVK, CSNK2B, TMPRSS3, TRIML2, CHRNA4, SAT2, KIF1A, BIRC2, KIF5C, SYK, KCNH5, MYOZ1, SKOR1, UBA7, CCDC40, MYPN,
MYL2, KLRB1, SGSM1, CALML6, BICDL2, IL36R, UTP15, UPP1, GLIS1, SPATA21, RAPGEF1, ATP5F1E, MCCD1, CUX2, KCNH7, NEUROD1, KCTD4, GPR82, ICA1, MYH8, NUMA1, SLMAP, REG1B, C1QB, MORC3,
CFAP126, CPSF6, DEFA3, CLEC4C, EIF3J, TP53AIP1, FGF6, SSR2, GRXCR2, RTP4, TMEM236, SPIC, ADM2, CACNA1G, MYO1H, ARGFX, GBX2, FXYD5, SMIM24, GJB6, ARID4B, ADIG, SMPDL3B, ADORA2A, DYNLL1,
ABCC9, CENPW, THRAP3, PPP3R1, TSPAN7, USP39, CCDC88C, EFCAB10, DDN, CYTH4, BHLHA9, DLK1, ITGA4, TMBIM6, PIM3, RPLP0, NLRC5, PAGE1, KHDC3L, AMER2, DENND1C, CTSG, RPS17, PTPRD, NME2,
SNCA, EPC2, SH2D6, DLX6, MPO, MT1A, RTP3, E2F2, ROMO1, OR10Q1, ADIRF, HLA-A, HOXD11, CDNF, TBC1D21, PRMT8, SPAM1, S100A5, IQSEC3, MAP3K9, HLA-B, UBA3, OR51A7, ZNF215, KRTAP2-2,
SATB1, PPP4R4, HRC, LITAF, CHD4, H2AC19, RFX2, HNRNPK, SIGLEC8, TCF15, PYGM, SVIP, SURF4, ARAF, MMP8, LGI3, PLPP5, CACNA1E, GJC3, LGSN, DRICH1, NCBP2L, TRIM50, TPT1, MARCHF10,
MYLK2, ZNF396, ANP32B, CMA1, BMPR1A, IQCF5, CHRNA10, PLD5, EDA, H1-4, SCAF8, WRAP73, RNF148, STARD6, HAP1, DUSP9, RETNLB, MRPL46, FOXN1, APOBEC3A_B, IL5RA, OR2K2, G0S2, RFPL4A, CNPY1,
KRTCAP2, TMEM167A, TRIM67, NDUFS5, IGSF22, CCT5, CLPTM1, KRTAP20-3, MICAL3, TMC8, CD247, YBX1, GRM5, RUVBL2, HMGCR, RHPN2, RPS11, POGLUT2, AKAIN1, H1-1, THOC3, KCNA7, GATA6, PCDHB1, ABCD2,
CBX8, HSP90AA1, NCMAP, TNIP3, MBD3L1, OR10K1, ZNF280A, PXT1, ART3, RPL10L, RPL29, AGBL2, ATP5PD, KIFC1, PSENEN, MROH6, ATP5MK, GRID2IP, LRRC52, HAS3, FGF17, AIRE, RTF1, LIN28A, RPL6,
MMP9, ABHD14A-ACY1, AJAP1, TMEM231, DPPA2, PAF1, MRPL16, SEM1, OAZ1, LNP1, SPATA46, GJA4, MPV17L, SAMD7, OPTC, IL31, GCA, POLE4, GATA4

Gene list: SKELETAL SYSTEM
